Disease: Meier-Gorlin syndrome
Species: Homo sapiens
Database: Rat Genome Database disease ontology annotations
Description: A syndrome that is characterized by bilateral underdevelopment of the external ear, short stature, absent or underdeveloped patellae and severe prenatal and postnatal growth retardation.
Identifier: DOID:0060306
Synonyms: ear, patella, short stature syndrome; EPS; microtia, absent patellae, micrognathia syndrome
Parent terms: is a syndrome; is a Congenital Microtia; is a Micrognathism; is a Growth Disorders
Child terms with annotated genes: Meier-Gorlin syndrome 9 (1); Meier-Gorlin syndrome 10 (1); Meier-Gorlin syndrome 8 (1); Meier-Gorlin syndrome 1 (4); Meier-Gorlin syndrome 2 (1); Meier-Gorlin syndrome 3 (1); Meier-Gorlin syndrome 4 (1); Meier-Gorlin syndrome 5 (1); Meier-Gorlin syndrome 6 (1); Meier-Gorlin syndrome 7 (1)
Evidence codes: EXP inferred from experiment; IAGP association of genotype and phenotype; ISS sequence or structural similarity

Genes annotated directly (12):
- BMP5 (bone morphogenetic protein 5): ISS from MouseDO
- CDC45 (cell division cycle 45): EXP from CTD
- CDC6 (cell division cycle 6): EXP from CTD PMID:21358632
- CDT1 (chromatin licensing and DNA replication factor 1): EXP from CTD PMID:21358632; IAGP from ClinVar PMID:21358632
- DONSON (DNA replication fork stabilization factor DONSON): IAGP from ClinVar PMID:25741868
- FGFR2 (fibroblast growth factor receptor 2): IAGP from ClinVar PMID:11781872
- GMNN (geminin DNA replication inhibitor): EXP from CTD
- MCM3 (minichromosome maintenance complex component 3): IAGP from ClinVar PMID:25741868
- MCM7 (minichromosome maintenance complex component 7): IAGP from ClinVar PMID:25741868
- ORC1 (origin recognition complex subunit 1): EXP from CTD PMID:21358632; IAGP from ClinVar PMID:21358631
- ORC4 (origin recognition complex subunit 4): EXP from CTD PMID:21358631
- ORC6 (origin recognition complex subunit 6): EXP from CTD PMID:21358632

Further genes annotated to more specific terms (3):
GINS3, MCM5, SZT2
